Organism: Homo sapiens
Source: Enrichr library Enrichr Users Contributed Lists 2020
Set type: gene lists contributed by users
Resource: https://maayanlab.cloud/Enrichr

Up-regulated or higher (225):
CEBPB, KRT17, ADAR, IFIT1, CEACAM7, NCF2, ZNFX1, OPTN, SP100, RSAD2, TNFRSF10B, PMAIP1, TNFSF10, ANKRD1, SDC4, SLC25A28, CCL5, FOS, UNC93B1, GPR37, CD38, MIR302C, ARL5B, RCAN1, MAB21L2,
SP110, PSG9, ICAM2, HAMP, ZC3HAV1, KLF4, TNFAIP3, ICAM1, PSG1, OLR1, JAK2, NMI, PRKD2, C2CD4A, IFI35, SLC1A3, TRIM56, CXCL5, SOCS1, IFITM3, JUNB, RIPK2, TAP2, USP18, RND1,
DTX3L, IKBKE, CXCL3, HIP1R, IL6, FGF19, UBD, NFKBIZ, MAP3K8, EGR1, LRRN3, CXCL10, PSMB9, TDRD7, PLAUR, TICAM1, TNFRSF10C, RBM43, PNPT1, IFITM2, CFB, CEACAM5, CD274, IFIT3, MLKL,
UBE2E1, SPRY2, EIF2AK2, GBP3, SPRY1, CASP7, MASTL, CXCL9, UBA7, CCL4L1, ISG15, CEACAM1, GNB4, FZD4, PHLDA1, ATF3, ISG20, IFIT2, GBP2, SLC25A24, NUAK2, IFIT1B, DDIT4, RBCK1, TRIM21,
IFNB1, EHD4, B2M, XAF1, REC8, BST2, PARP14, PTGER4, IL12A, PLEKHA4, RASGRP3, PSG6, STX11, PSG4, OASL, FBXO6, EDN1, HEY2, ZFP36, SLC15A3, APOBEC3B, GLIPR1, PSG7, NCOA7, PHF11,
JUN, GZMA, CCL3L1, IL15, APOBEC3D, IFI27, TRIM26, PPM1K, ITPRIP, RTP4, CCL18, STAT1, SOD2, PSMB8, IFI27L1, CCL4L2, BIRC3, CXCL6, TNFRSF10D, IRF9, GBP1, BATF2, IFI44, TMEM140, EPSTI1,
PARP10, CYP4B1, CXCL2, PARP9, MX1, CXCL1, USP41P, PPP1R15A, RELB, STAT2, IFI44L, MYD88, SH2B3, THBS1, IFITM1, LGALS3BP, TRIM25, CEBPD, EFNB2, IER3, OAS2, CCL3, PSG3, HERC6, CEACAM6,
WHAMM, PARP12, LAMP3, PLSCR1, FAM43A, NAMPT, TNFRSF10A, MX2, TNFRSF9, PSG8, PIK3AP1, CCL4, CCL3L3, SYDE1, LAP3, NFKBIA, OAS1, SMOX, CMPK2, IRF1, TRIM38, DDX60, IFIH1, IGFBP6, CD44,
TNFRSF11B, GBP5, CD68, IRAK2, TMEM62, APOBEC3H, CCL20, TAP1, TNFAIP2, PTGS2, UBE2L6, APOL6, APOBEC3F, PCDH7, OAS3, CXCL11, TNF, OTUD1, MXD1, MAFF, OGFR, IFI27L2, ZC3H12A, APOBEC3G, HLA-DOB

Gene set: Huh7 12h polyIC
